mitotic spindle formation (spindle phase two)
Nakaseomyces glabratus CBS 138, Gene Ontology annotations

The spindle organization process in which the spindle is maintained at a constant length during mitotic metaphase.

Identifier: GO:0140641
Synonyms: metaphase spindle stability; metaphase spindle stabilization
Parent terms: is a mitotic spindle assembly
Aspect: biological process
Evidence codes: IEA electronic annotation

Genes annotated directly (1):
- KAR3 (Kar3p): acts upstream of or within, IEA
